GO term: negative regulation of autophagy
Species: Arabidopsis thaliana
Database: Gene Ontology annotations
Description: Any process that stops, prevents, or reduces the frequency, rate or extent of autophagy. Autophagy is the process in which cells digest parts of their own cytoplasm.
Identifier: GO:0010507
Parent terms: is a negative regulation of catabolic process; is a regulation of autophagy
Regulates: negatively regulates autophagy
Child terms with annotated genes: negative regulation of macroautophagy (1)
Aspect: biological process
Evidence codes: IEA electronic annotation; IMP mutant phenotype

Genes annotated directly (5):
- AT2G45260 (myosin-4 protein (DUF641)): acts upstream of or within, IMP PMID:32170020
- HVA22D (HVA22 homologue D): acts upstream of or within, IMP PMID:19151132
- RAPTOR1 (Regulatory-associated protein of TOR 1): involved in, IMP PMID:28783755
- RNS2 (ribonuclease 2): acts upstream of or within, IMP PMID:21199950
- TOR (target of rapamycin): involved in, IMP PMID:20686696; IEA
